Organism: Rattus norvegicus
Source: Gene Ontology annotations
Aspect: biological process
Evidence codes: IDA direct assay; IEA electronic annotation; IEP expression pattern; IMP mutant phenotype; ISO sequence orthology

Genes annotated directly (4):
- Gh1 (growth hormone 1): involved in, IEP PMID:23639351
- Icmt (isoprenylcysteine carboxyl methyltransferase): involved in, IMP PMID:9192075
- Insrr (insulin receptor-related receptor): involved in, IEA; ISO
- Kcnk4 (potassium two pore domain channel subfamily K member 4): involved in, IDA PMID:15677687

GO term: cellular response to alkaline pH
Any process that results in a change in state or activity of a cell (in terms of movement, secretion, enzyme production, gene expression, etc.) as a result of a pH stimulus with pH > 7. pH is a measure of the acidity or basicity of an aqueous solution.
Identifier: GO:0071469
Synonyms: cellular response to basic pH
Parent terms: is a response to alkaline pH; is a cellular response to pH
